# rno-miR-6324

Organism: Rattus norvegicus
Source: miRDB v6.0
Method: targets predicted by MirTarget, scored from 50 to 100; a score above 80 is most likely real

Predicted targets, score 80 to 90 (22):
Cd151, Cthrc1, Dlst, Gimap8, Kctd11, Kifap3, Llgl2, Myl12b, Nolc1, Pcmtd1, Poldip3, Pon2, Prnp, Ptprc, Rb1, Serpine2, Shprh, Sinhcaf, Slc31a1, Slitrk6, Zbtb4, Zc4h2

Predicted targets, score 90 to 100 (13):
- Gna12 (G protein subunit alpha 12)
- Sez6l2 (seizure related 6 homolog like 2)
- Bcar3 (BCAR3 adaptor protein, NSP family member)
- Nfe2l2 (NFE2 like bZIP transcription factor 2)
- Adamtsl3 (ADAMTS-like 3)
- Golim4 (golgi integral membrane protein 4)
- Lep (leptin)
- Slc67a2 (solute carrier family 67 member 2)
- Nacc2 (NACC family member 2)
- Sh3glb1 (SH3 domain -containing GRB2-like endophilin B1)
- Diras2 (DIRAS family GTPase 2)
- Hic2 (HIC ZBTB transcriptional repressor 2)
- Chd5 (chromodomain helicase DNA binding protein 5)

Transcript models since retired from RefSeq, score 80 or more (1):
NM_001107868
